Transcription factor: Fus (fused in sarcoma)
Species: Mus musculus
Database: TFLink, small- and large-scale evidence

Targets (2):
- Sod2 (superoxide dismutase 2, mitochondrial)
- Mdm2 (MDM2 proto-oncogene)
